GO term: Grb2-EGFR complex
Species: Bos taurus
Database: Gene Ontology annotations
Description: A protein complex that contains the epidermal growth factor receptor (EGFR) and Grb2, and is involved in linking EGFR activation to the p21-Ras pathway.
Identifier: GO:0070436
Parent terms: is a plasma membrane protein complex
Aspect: cellular component
Evidence codes: IEA electronic annotation

Genes annotated directly (1):
- GRB2 (growth factor receptor bound protein 2): part of, IEA
